Organism: Rattus norvegicus
Source: Rat Genome Database disease ontology annotations
Evidence codes: ISO sequence orthology

Genes annotated directly (1):
- Hikeshi (heat shock protein nuclear import factor hikeshi): ISO from OMIM; ISO from ClinVar PMID:25741868

Disease: hypomyelinating leukodystrophy 13
A hypomyelinating leukodystrophy characterized by autosomal recessive inheritance of infantile onset of delayed psychomotor development, axial hypotonia, and spasticity associated with delayed myelination and periventricular white matter abnormalities that has material basis in homozygous mutation in the C11ORF73 gene on chromosome 11q14.
Identifier: DOID:0060795
Synonyms: HIKESHI-RELATED CONDITION; HLD13
Parent terms: is a autosomal recessive disease; is a hypomyelinating leukodystrophy
